Organism: Homo sapiens
Source: Enrichr library Rummagene transcription factors
Set type: gene sets mined from supplementary tables of open-access papers
Resource: https://rummagene.com/

Genes (15):
CDNF, CTLA4, CXCL11, DKK1, EPYC, FGF19, GDF2, IL17A, IL6R, IL7, IL9, KIRREL3, PIGF, TFPI2, TLR1

Gene set: PMC9205105-12885 2022 9765 MOESM2 ESM.xls-殷T1 Vs T2 Fc1 2 Pval0 05-S2 The Protein Expression Of High Fibrosis HF Group And Low Fibrosis LF Group Tissues LTF
Study: PMC9205105
